Organism: Homo sapiens
Source: ChEA3, ARCHS4 co-expression library
Content: the 300 genes whose expression follows the factor's most closely across public RNA-seq samples

Co-expressed genes (300):
RPL31, NBEAL1, RPL41, CHCHD3, RPL9, TMEM256, RPLP1, SOX2, RPL7, RPL36, HMGN2P4, H4C3, IGDCC3, RPL37A, ATP5MC2, RPS14, COMMD6, TMSB15A, RPL34, RPL6, FGFBP3, RPS27, RPS19, ZNF738, MTATP8P2,
PCLAF, RPL36A, TMEM258, SNRPD2, RPL21, SOX21, TRIM72, PTCH1, SNRPF, POU3F1, SNRPD1, RPL6P2, RPL14P1, SEM1, HES1, SP5, RPL35A, MND1, RPS29, UBL5, ZNF503, RPL30, FOXA2, FAM162A, MRPS21,
CCNB1IP1, ARK2C, PRTG, TMSB15B, KLF2P2, RPS3A, SALL4, RPL39, ATP5MF, WDR54, RPL13A, SUMO2, RPL23A, RND2, COX6B1, TMEM97, ROMO1, SMIM26, CCDC167, CKS2, TMA7, NDUFS5, RPL17, CENPK, DHFR,
EPHB2, FAM110D, COXFA4, RPLP0, RPL11, FZD3, SALL1, NDUFV3, LMX1A, ELOB, POU3F4, IGF2BP1, CA14, RPS3AP46, LSM5, ATP5ME, POU3F2, NDUFA13, RPS3, POLR2G, BTBD7P1, PFDN5, SLC51A, POLR2F, ZNF66,
PTMA, NDUFA2, HSPE1, KNOP1, DYNLT2B, UPF3B, CHCHD5, H3-3A, ANKRD36BP1, SHISA3, RPL15, GREB1L, CCDC160, RPS23, TMEM132C, NACAP2, NPAS3, RPAIN, MSX1, EN2, RPS27L, ANAPC11, POLR2H, ATP5MF-PTCD1, RPS15,
RPS25, EXOSC8, HMGN1P14, CECR2, NDUFA3, EIF5AP2, SNRPE, RPL18A, SNRPC, SPSB4, VANGL2, COX7C, FKRP, FAU, PCNX2, DPCD, SINHCAF, PIPSL, TRMT112, NDUFB3, RFX4, SCUBE1, BANF1, UQCRH, GPR157,
ABI2, TCF7L1, CNPY1, RPL22, MT-ATP8, DMBX1, THYN1, TPRKB, RNFT2, NDUFB4, TATDN1, RPS24, RAD51AP1, OTX1, NDUFS4, S1PR2, HMGB2, ALDH7A1, NOVA2, NDUFA6, NDUFB1, SNURF, SDK2, LSM6, SARNP,
FAM161A, TOMM7, CSRP2, HIC2, CDKL1, MTCO3P12, ARHGEF10, SNRPB2, ATP5PD, ACVR2B, RPS11P7, POLR2I, SUZ12P1, SALL2, NKX6-1, ATP5MG, HNRNPA1, OTX2, COX7A2, NIFKP4, IFT56, RPL37, KLHL23, CCDC51, RPL32,
FKBP9P1, CACHD1, FZD2, RAB13, EMC3-AS1, DNAJC19, PET100, ARL4A, HSP90AA1, RPS13, ATP5PO, KIF18B, LRRC37A, RPS20, ILDR2, TOMM6, DRAXIN, U2AF1, ZNG1F, RPS26, SSBP1, TTYH1, ODC1, RPL23, SNRPG,
BEX3, SEMA5B, MYO3B, IMMP1L, SOX1, LGI1, DPPA4, ZNF625, GTSE1, COX16, EEF1A1, ANXA11, SULT1A1, SSB, RPS10, CWC15, SULT1C2, AUTS2, INSC, PMS2P1, RPLP2, HTATSF1P1, TIMM8B, WASF3, FGFR1,
SKIDA1, ADAMTS20, SCRG1, NDUFA11, KHDRBS1, CUTA, CACNA1A, MARCKSL1, GPR35, ADRB1, CYCSP35, WDR1, HELLS, PPIL6, VDAC1P8, GINS2, OR7A11P, UQCR10, NDUFA1, CCNG2, HIKESHI, RPS28, TTL, PSIP1, MN1,
ARL3, ALG14, UQCRB, RPS15A, NAALAD2, NR2F1, NAP1L4P2, NDUFA12, SOX3, NTPCR, GJC1, SDF4, BBIP1, FAM120A, RPL18, RPL5, FANCD2, EMX2, ZNF493, PPARA, COX7B, PFDN4, LIN28A, TLN1, GDPGP1

Transcription factor: FOXB1 (forkhead box B1)
